Compounds and their targets, Probes & Drugs
Organism: Homo sapiens

US9073936, 3: PDE1B (biochemical pActivity 8.4); PDE1A (biochemical pActivity 9.52; cellular pActivity 8.96)
US10034861, Example 164: PDE1B (biochemical pActivity 8.8); PDE1C (biochemical pActivity 7.6); PDE1A (biochemical pActivity 8.17)
US9073936, 1: PDE1B (biochemical pActivity 9.0); PDE1A (biochemical pActivity 9.7; cellular pActivity 9.35)
DSR-141562: PDE1C (biochemical pActivity 6.37); PDE1A (biochemical pActivity 7.01); PDE1B (biochemical pActivity 7.36)
PDE1-IN-2: PDE1C (biochemical pActivity 8.22); PDE1A (biochemical pActivity 6.79); PDE1B (biochemical pActivity 6.85)
(S)-BAY 73-6691: PDE1C (cellular pActivity 5.85); PDE9A (biochemical pActivity 7.26; cellular pActivity 7.26)
Urolithin A: PDE2A (biochemical pActivity 4.85)
PD180583: PDE2A (biochemical pActivity 5.22)
PF-06767832: PDE2A (biochemical pActivity 5.51); PDE11A (biochemical pActivity 5.31); CHRM1 (allosteric modulator; biochemical pActivity 7.22; cellular pActivity 6.44)
EHNA: PDE2A (biochemical pActivity 6.1); ADA (biochemical pActivity 7.43); ADORA1 (biochemical pActivity 6.34)
Hcyb1: PDE2A (biochemical pActivity 6.24)
PD175993: PDE2A (biochemical pActivity 6.3)
Triazolo-pyridine derivative 5: PDE2A (biochemical pActivity 8.22); PDE10A (biochemical pActivity 8.05)
PD174356: PDE2A (biochemical pActivity 8.52; cellular pActivity 8.52)
Imidazo triazine derivative 1: PDE2A (biochemical pActivity 8.64)
PF-05085727: PDE2A (biochemical pActivity 8.79; cellular pActivity 8.7)
DOV-102677: PDE2A (biochemical pActivity 9.0; cellular pActivity 7.12)
example 368 [WO2015164508]: PDE2A (inhibitor; biochemical pActivity 7.0)
Bay 60-7550: PDE2A (inhibitor; biochemical pActivity 8.55; cellular pActivity 8.82)
PF-05180999: PDE2A (inhibitor; biochemical pActivity 8.8; cellular pActivity 8.8)
ISOMAZOLE: PDE3A (biochemical pActivity 4.44); PDE3B (biochemical pActivity 4.44); PDE5A (biochemical pActivity 4.24)
BEMARINONE: PDE3A (biochemical pActivity 4.77); PDE3B (biochemical pActivity 4.77)
PIROXIMONE: PDE3A (biochemical pActivity 5.07); PDE3B (biochemical pActivity 5.07)
PD179186: PDE3A (biochemical pActivity 5.16); PDE3B (biochemical pActivity 5.16)
valganciclovir: PDE3A (biochemical pActivity 5.16); UL30 (inhibitor; drug target)
DANUGLIPRON: PDE3A (biochemical pActivity 5.33)
PD182697: PDE3A (biochemical pActivity 5.4); PDE3B (biochemical pActivity 5.4); TBXAS1 (biochemical pActivity 6.42)
SIMENDAN: PDE3A (biochemical pActivity 5.82); PDE3B (biochemical pActivity 5.82)
MEDORINONE: PDE3A (biochemical pActivity 6.26); PDE3B (biochemical pActivity 6.26)
PD179185: PDE3A (biochemical pActivity 6.3); PDE3B (biochemical pActivity 6.3); PDE2A (biochemical pActivity 4.1)
BEMORADAN: PDE3A (biochemical pActivity 6.52); PDE3B (biochemical pActivity 6.52)
PD183110: PDE3A (biochemical pActivity 6.52); PDE3B (biochemical pActivity 6.52)
PD183292: PDE3A (biochemical pActivity 6.52); PDE3B (biochemical pActivity 6.52)
MERIBENDAN: PDE3A (biochemical pActivity 6.6); PDE3B (biochemical pActivity 6.6)
PQ-10: PDE3A (biochemical pActivity 6.68; cellular pActivity 6.68); PDE3B (biochemical pActivity 6.56; cellular pActivity 6.56); PDE10A (biochemical pActivity 7.8; cellular pActivity 7.8)
DN 9693: PDE3A (biochemical pActivity 6.82); PDE3B (biochemical pActivity 6.82)
PD182634: PDE3A (biochemical pActivity 7.05); PDE3B (biochemical pActivity 7.05)
BAY2666605: PDE3A (biochemical pActivity 7.09; cellular pActivity 7.07); PDE3B (biochemical pActivity 7.3; cellular pActivity 7.3)
Ro-15-2041: PDE3A (biochemical pActivity 7.16); PDE3B (biochemical pActivity 7.16)
EMD-53998: PDE3A (biochemical pActivity 7.22); PDE3B (biochemical pActivity 7.22)
